Bifidobacterium animalis subsp. lactis: curated Gene Ontology annotations
Source: UniProt-GOA
Evidence codes: IDA direct assay; IPI physical interaction

Gram-positive-bacterium-type cell wall (cellular component, GO:0009275)
- eno (Enolase): located in, IDA PMID:19574304

cytoplasm (cellular component, GO:0005737)
- eno: located in, IDA PMID:19574304

external side of cell wall (cellular component, GO:0010339)
- eno: located in, IDA PMID:19574304

peptidoglycan-based cell wall (cellular component, GO:0009274)
- I3QNS9 (Choloylglycine hydrolase/NAAA C-terminal domain-containing protein): located in, IDA PMID:17557824

phosphopyruvate hydratase activity (molecular function, GO:0004634)
- eno: enables, IDA PMID:19574304

protease binding (molecular function, GO:0002020)
- eno: enables, IPI with UniProtKB:P00747 PMID:19574304

protein binding (molecular function, GO:0005515)
- I3QNS9: enables, IPI with UniProtKB:P00747 PMID:17557824
